Organism: Danio rerio
Source: Alliance of Genome Resources disease annotations
Evidence codes: IEA electronic annotation

Associated genes (2):
- gria1b (glutamate ionotropic receptor AMPA type subunit 1b): implicated via orthology, IEA based on GRIA1 (Hsa)
- gria1a (glutamate ionotropic receptor AMPA type subunit 1a): implicated via orthology, IEA based on GRIA1 (Hsa)

Disease: autosomal recessive intellectual developmental disorder 76
An autosomal recessive intellectual developmental disorder that has material basis in homozygous mutation in the GRIA1 gene on chromosome 5q33.
Identifier: DOID:0081235
Synonyms: Mental Retardation, Autosomal Recessive 76; MRT76
Parent terms: is a autosomal recessive intellectual developmental disorder
